Organism: Homo sapiens
Source: Harmonizome dataset Sanger Dependency Map Cancer Cell Line Proteomics
Set type: cell line
Association: gene-cell line associations by differential expression of genes across cell lines
Measurement: protein expression by mass spectrometry

Higher abundance (97):
MSRA, ARL2BP, HSPA2, TMEM123, AHNAK2, SORBS1, ADGRG6, VPS16, UNC93B1, ORC2, SLC34A2, EPDR1, DNAJB2, LIMCH1, ACP2, SUMF2, GRIPAP1, UBXN6, ALDH3B1, NEK5, SCP2, ACAT1, MYO1G, GEMIN6, NAGLU,
SPEN, VPS72, ANXA4, BLOC1S3, SVIL, TXLNG, ABLIM1, PC, WDR76, ANTXR1, TMEM176B, SLC39A6, PPCS, SLC39A10, ASB2, GTF3C4, BRD1, FLRT3, RABGAP1, CDC42BPB, MALT1, MSRB2, TMOD3, PPP1R9A, WDR73,
CXorf38, PON2, ZNF318, CCDC102A, ZMPSTE24, ZNF346, JCAD, MED15, SDE2, SLC25A11, MACF1, PGRMC2, KIF11, PPP1R9B, PCDHB4, SPTY2D1, TMEM209, PSMG3, DNAJC1, SLC75A1, ACSF2, NME3, TP53BP1, ANAPC4, MPRIP,
PHF3, RANBP6, DNAAF10, SLC38A1, YAP1, NELFE, ATP6V1F, RAI14, ZC3HC1, SERPINB2, GRB7, COL12A1, FKBP2, CYP24A1, DNAJC30, NPAT, CUL5, ACOT8, ACTR10, BAZ1A, CTH, SLC27A2

Lower abundance (98):
ACTL6A ATP1B3 AURKAIP1 BRD3 C20orf204 CCDC59 CD320 CD47 CLASP1 CMTR1 CNOT1 COPS7B COX16 CP CTNNBL1 CWC25 DDX51 DDX54 DHPS DNAH9 DNAJC11 EHMT2 EIF2AK2 EIF3E EMID1
ERCC4 FBL GCFC2 GEMIN8 GLUL GMEB2 GMPS GNL2 GNL3 GOSR2 GSTT1 HDAC2 HESX1 HLA-B HLA-F HNRNPF IMP4 INTS3 IRF3 ISOC1 JUNB LDB3 LOC101929355 LYPLA1 MED25
MED4 MIEF1 MIR513A1 MIX23 MLH1 MYLK NFIB NLE1 NTF3 NUDCD1 NUP43 NVL OSBP PARG PFKL PLAG1 POLG2 POLR2H PSME4 PTPN23 RAB34 RAB39A RBMX2 RCL1 RNF113A
RPL26 RPP30 RRP9 SHMT2 SMG9 SNTA1 SRP19 SRPK1 STRBP SZRD1 TAOK3 TCHH TEX10 TOR2A TPX2 TRAJ9 UBE2N UTP20 VPS33A WDR11 WDR43 WDR75 WRNIP1

Set: EKVX
cell line derived from Non-Small Cell Lung Carcinoma Tumour (Cell Model Passports, SIDM00119)
Link: https://cellmodelpassports.sanger.ac.uk/passports/SIDM00119
